neurotransmitter transport (GO:0006836)
Homo sapiens, miEAA, GO Annotations indirect mature

microRNAs (400):
hsa-miR-10a-5p hsa-miR-2682-5p hsa-miR-4295 hsa-miR-4445-3p hsa-miR-320d hsa-miR-1324 hsa-miR-6721-5p hsa-miR-450b-5p hsa-miR-141-5p hsa-miR-302c-3p hsa-miR-3166 hsa-miR-301b-3p hsa-miR-4291 hsa-miR-340-5p hsa-miR-152-3p hsa-miR-6513-5p hsa-miR-1322 hsa-miR-509-5p hsa-miR-320c hsa-miR-372-3p hsa-miR-4722-5p hsa-miR-3934-5p hsa-miR-1249-5p hsa-miR-301a-3p hsa-miR-6130
hsa-miR-4642 hsa-miR-19b-3p hsa-miR-23b-5p hsa-miR-519e-5p hsa-miR-24-3p hsa-miR-1185-1-3p hsa-miR-4789-5p hsa-miR-149-3p hsa-miR-6878-5p hsa-miR-4306 hsa-miR-4685-3p hsa-miR-8081 hsa-miR-6744-3p hsa-miR-6782-3p hsa-miR-548as-3p hsa-miR-3678-3p hsa-miR-765 hsa-miR-1245b-3p hsa-miR-4270 hsa-miR-3940-5p hsa-miR-6849-3p hsa-miR-545-3p hsa-miR-6773-3p hsa-miR-221-5p hsa-miR-181a-5p
hsa-miR-548ac hsa-miR-6129 hsa-miR-5089-5p hsa-miR-3913-5p hsa-miR-4450 hsa-miR-663a hsa-miR-302e hsa-miR-329-3p hsa-miR-186-5p hsa-miR-3145-3p hsa-miR-5702 hsa-miR-515-5p hsa-miR-335-5p hsa-miR-199a-5p hsa-miR-652-5p hsa-miR-8073 hsa-miR-520e-3p hsa-miR-6792-3p hsa-miR-1908-5p hsa-miR-4287 hsa-miR-150-5p hsa-miR-6857-3p hsa-miR-6766-5p hsa-miR-4728-5p hsa-miR-6779-5p
hsa-miR-6832-3p hsa-miR-4644 hsa-miR-4515 hsa-miR-7845-5p hsa-miR-519d-5p hsa-miR-1251-3p hsa-miR-512-3p hsa-miR-4481 hsa-miR-6768-5p hsa-miR-199b-5p hsa-miR-4441 hsa-miR-449c-5p hsa-miR-1277-5p hsa-miR-23a-5p hsa-miR-6758-5p hsa-miR-3064-5p hsa-miR-4688 hsa-miR-545-5p hsa-miR-6808-5p hsa-miR-6727-3p hsa-miR-603 hsa-miR-7113-3p hsa-miR-302d-3p hsa-miR-4667-3p hsa-miR-96-5p
hsa-miR-320a-3p hsa-miR-5586-5p hsa-miR-4418 hsa-miR-137-3p hsa-miR-4695-5p hsa-miR-3689a-3p hsa-miR-3671 hsa-miR-4753-3p hsa-miR-431-5p hsa-let-7b-5p hsa-miR-6788-5p hsa-miR-499b-5p hsa-miR-30b-3p hsa-miR-30a-3p hsa-miR-5692a hsa-miR-7156-3p hsa-miR-497-3p hsa-miR-450a-1-3p hsa-miR-6868-3p hsa-miR-6839-3p hsa-miR-1343-5p hsa-miR-373-3p hsa-miR-5088-3p hsa-miR-185-5p hsa-miR-4478
hsa-miR-5590-3p hsa-miR-130b-3p hsa-miR-6504-3p hsa-miR-6504-5p hsa-miR-3612 hsa-miR-29b-3p hsa-miR-548d-3p hsa-miR-3941 hsa-miR-196b-5p hsa-miR-4658 hsa-miR-574-5p hsa-miR-520b-3p hsa-miR-192-3p hsa-miR-4659a-3p hsa-miR-4731-5p hsa-miR-106a-3p hsa-miR-4693-3p hsa-miR-148b-3p hsa-miR-362-3p hsa-miR-208a-5p hsa-miR-4284 hsa-miR-323b-3p hsa-miR-1910-5p hsa-miR-939-5p hsa-miR-92b-3p
hsa-miR-106a-5p hsa-miR-6799-5p hsa-miR-30e-3p hsa-miR-454-3p hsa-miR-186-3p hsa-miR-92a-2-5p hsa-miR-6744-5p hsa-miR-7160-5p hsa-miR-509-3-5p hsa-miR-5589-5p hsa-miR-6856-5p hsa-miR-520a-3p hsa-miR-1825 hsa-miR-3176 hsa-miR-6511a-5p hsa-miR-222-5p hsa-miR-208b-5p hsa-miR-101-3p hsa-miR-4745-5p hsa-miR-148a-3p hsa-miR-520d-3p hsa-miR-4756-5p hsa-miR-6747-3p hsa-miR-491-5p hsa-miR-23a-3p
hsa-miR-4687-5p hsa-miR-548at-5p hsa-miR-1248 hsa-miR-20a-5p hsa-miR-486-3p hsa-miR-4646-3p hsa-miR-4740-5p hsa-miR-92a-3p hsa-miR-9-5p hsa-miR-548al hsa-miR-6763-5p hsa-miR-4784 hsa-miR-4704-5p hsa-miR-34b-5p hsa-miR-194-3p hsa-miR-4449 hsa-miR-1827 hsa-miR-328-5p hsa-miR-26a-5p hsa-miR-3175 hsa-miR-564 hsa-miR-200c-3p hsa-miR-4659b-3p hsa-miR-1205 hsa-miR-1255b-5p
hsa-miR-7-5p hsa-miR-4641 hsa-miR-6507-5p hsa-miR-1272 hsa-miR-9-3p hsa-miR-6506-5p hsa-miR-215-3p hsa-miR-4672 hsa-miR-4739 hsa-miR-17-3p hsa-miR-6878-3p hsa-miR-3150a-3p hsa-miR-3130-3p hsa-miR-4281 hsa-miR-30d-3p hsa-miR-195-5p hsa-miR-4757-5p hsa-miR-6776-3p hsa-miR-1269a hsa-miR-3190-5p hsa-miR-4691-5p hsa-miR-1-3p hsa-miR-320b hsa-miR-4719 hsa-miR-4639-3p
hsa-miR-30b-5p hsa-miR-1976 hsa-miR-193b-3p hsa-miR-676-3p hsa-miR-6825-5p hsa-miR-6127 hsa-miR-501-5p hsa-miR-15b-5p hsa-miR-6785-5p hsa-miR-650 hsa-miR-106b-5p hsa-miR-132-3p hsa-miR-30c-1-3p hsa-miR-3912-5p hsa-miR-20b-5p hsa-miR-599 hsa-miR-212-3p hsa-miR-3161 hsa-miR-29a-3p hsa-miR-4494 hsa-miR-4743-3p hsa-miR-3689b-3p hsa-miR-6756-5p hsa-miR-4692 hsa-miR-1184
hsa-miR-6787-5p hsa-miR-4524b-3p hsa-miR-6077 hsa-miR-6883-5p hsa-miR-29c-3p hsa-miR-30a-5p hsa-miR-2113 hsa-miR-302a-3p hsa-miR-4768-3p hsa-miR-619-5p hsa-miR-1281 hsa-miR-147a hsa-miR-6890-3p hsa-miR-8485 hsa-miR-520h hsa-miR-4793-5p hsa-miR-6838-5p hsa-miR-181d-5p hsa-miR-548an hsa-miR-3065-3p hsa-miR-6780a-5p hsa-miR-127-3p hsa-miR-1264 hsa-miR-4485-5p hsa-miR-6743-5p
hsa-miR-4682 hsa-miR-604 hsa-miR-23b-3p hsa-miR-1255a hsa-miR-6501-3p hsa-miR-6856-3p hsa-miR-6888-3p hsa-miR-4731-3p hsa-miR-6512-3p hsa-miR-6778-3p hsa-miR-3122 hsa-miR-1185-2-3p hsa-miR-4713-5p hsa-miR-15a-3p hsa-miR-4275 hsa-miR-4279 hsa-miR-519d-3p hsa-miR-455-3p hsa-miR-142-5p hsa-miR-3714 hsa-miR-204-5p hsa-miR-452-3p hsa-miR-6749-3p hsa-miR-4507 hsa-miR-31-5p
hsa-miR-32-5p hsa-miR-3929 hsa-miR-1288-3p hsa-miR-4801 hsa-miR-6867-3p hsa-miR-466 hsa-miR-6762-3p hsa-miR-5010-3p hsa-miR-6507-3p hsa-miR-26b-5p hsa-miR-4330 hsa-miR-4639-5p hsa-miR-4514 hsa-miR-5589-3p hsa-miR-887-5p hsa-miR-302b-3p hsa-miR-647 hsa-miR-424-5p hsa-miR-7151-3p hsa-miR-130a-3p hsa-miR-19a-3p hsa-miR-4429 hsa-miR-1321 hsa-miR-6893-5p hsa-miR-122-3p
hsa-miR-211-5p hsa-miR-196a-3p hsa-miR-3922-3p hsa-miR-3666 hsa-miR-6736-3p hsa-miR-93-5p hsa-miR-497-5p hsa-miR-2467-3p hsa-miR-4743-5p hsa-miR-3150b-3p hsa-miR-503-3p hsa-miR-4773 hsa-miR-4699-3p hsa-miR-3158-5p hsa-miR-552-3p hsa-miR-18a-3p hsa-miR-520c-3p hsa-miR-665 hsa-miR-548h-3p hsa-miR-1910-3p hsa-let-7e-5p hsa-miR-181b-5p hsa-miR-500a-5p hsa-miR-1296-3p hsa-miR-4722-3p
hsa-miR-6797-5p hsa-miR-3659 hsa-miR-30c-2-3p hsa-miR-202-5p hsa-miR-7977 hsa-miR-3688-3p hsa-miR-2355-3p hsa-miR-7106-5p hsa-miR-181c-5p hsa-miR-6133 hsa-miR-1237-3p hsa-miR-34a-5p hsa-miR-520g-3p hsa-miR-15a-5p hsa-miR-6835-3p hsa-miR-5695 hsa-miR-629-3p hsa-miR-758-3p hsa-miR-4510 hsa-miR-3121-5p hsa-miR-103a-3p hsa-miR-940 hsa-miR-4474-3p hsa-miR-124-3p hsa-miR-4660
hsa-miR-4649-3p hsa-miR-1273h-5p hsa-miR-17-5p hsa-miR-205-3p hsa-miR-1269b hsa-miR-6754-5p hsa-miR-135a-5p hsa-miR-383-3p hsa-miR-526b-3p hsa-miR-548bb-3p hsa-miR-6790-5p hsa-miR-16-5p hsa-miR-3689c hsa-miR-6720-5p hsa-miR-4789-3p hsa-miR-6857-5p hsa-miR-6875-3p hsa-miR-4469 hsa-miR-4711-5p hsa-miR-4705 hsa-miR-130b-5p hsa-miR-544a hsa-miR-548z hsa-miR-937-5p hsa-miR-3688-5p
